recombination nodule
Bos taurus, Gene Ontology annotations

An electron dense structure that is associated with meiotic chromosomes.

Identifier: GO:0005713
Parent terms: is a cellular anatomical structure; part of condensed nuclear chromosome
Aspect: cellular component
Evidence codes: IEA electronic annotation

Genes annotated directly (1):
- MSH4 (mutS homolog 4): located in, IEA
